# positive regulation of antral ovarian follicle growth

Organism: Macaca mulatta
Source: Gene Ontology annotations
Aspect: biological process
Evidence codes: IEA electronic annotation

Any process that activates or increases the frequency, rate or extent of antral ovarian follicle growth.

Genes annotated directly (1):
- ZP3 (zona pellucida glycoprotein 3): involved in, IEA

Identifier: GO:2000388
Parent terms: is a positive regulation of developmental growth; is a positive regulation of reproductive process; is a regulation of antral ovarian follicle growth
Regulates: positively regulates antral ovarian follicle growth
